regulation of tube size (GO:0035150)
Caenorhabditis elegans, WormEnrichr library Coexpression Predicted GO Biological Process 2018

Set type: genes predicted for the term from their co-expression with genes already linked to it

Genes (200):
jph-1, zoo-1, myrf-2, ptr-4, egl-15, tsp-14, crb-1, egl-46, cst-2, aat-3, syd-1, snf-1, lin-1, unc-6, dre-1, tnt-3, asd-2, shn-1, F47G4.4, col-76, sem-4, cpna-5, bus-8, syg-1, peb-1,
mig-6, zfh-2, magi-1, hif-1, ptrn-1, grdn-1, dpy-10, unc-68, acy-1, vab-9, slo-1, egl-19, dys-1, sec-16A.2, mig-10, dpy-17, elt-3, frm-2, apa-2, ttx-1, madf-5, dpy-2, kin-20, dep-1, vab-3,
ZC190.4, gpb-1, jmjd-3.1, klc-2, kin-2, sup-37, madd-2, eff-1, egl-13, blmp-1, unc-14, clec-78, cfi-1, unc-53, atf-2, unc-112, alg-1, zag-1, glf-1, hbl-1, hda-4, ikb-1, hlh-30, lit-1, hlb-1,
bre-1, rhgf-2, gap-2, rpl-11.2, smp-1, pha-4, par-1, ceh-34, sym-2, sqt-3, toca-1, F14B4.1, unc-70, mlk-1, vab-19, ddr-1, twf-2, B0198.3, T04B8.5, ftt-2, nid-1, frm-3, gldi-7, gsa-1, mboa-1,
dlg-1, eps-8, let-4, unc-115, cpt-4, unc-43, jac-1, unc-5, nab-1, exc-7, lad-2, strm-1, egl-44, rpm-1, sdpn-1, uig-1, set-30, pdi-2, col-121, pat-2, aex-3, ceh-20, C05C8.7, cdh-3, ajm-1,
unc-83, exc-5, let-2, unc-52, ebax-1, plx-2, rgl-1, vab-10, twk-11, D1005.2, nhl-1, pat-4, egl-30, dyc-1, eef-1A.2, syg-2, kin-29, dpy-7, deb-1, F11E6.8, sdn-1, rrc-1, tag-343, emb-9, dpy-18,
dma-1, ptp-3, apl-1, daf-19, chw-1, syd-2, pry-1, ldb-1, fut-8, mab-31, lrch-1, ccep-290, acy-3, dpy-3, lin-59, fmi-1, cdk-14, aqp-2, let-805, atgp-1, F43B10.1, che-3, gid-2, nhr-3, unc-82,
his-71, myrf-1, nsy-4, F54D1.6, efn-2, acn-1, F26A10.2, lin-17, dgn-1, mig-15, K02G10.5, spc-1, Y67D8C.9, unc-73, unc-44, sma-9, grh-1, mrp-1, C14B9.2, soc-2, sup-12, tax-6, unc-36, bicd-1, tln-1
